X-linked intellectual disability-hypotonia-facial dysmorphism-aggressive behavior syndrome
Homo sapiens, Orphanet rare diseases and associated genes

A rare X-linked syndromic intellectual disability characterized by severe to profound intellectual disability, muscular hypotonia in childhood, delayed walking, delayed or minimal/absent speech, behavioral abnormalities including aggressiveness, agitation, and self-injurious behavior, and dysmorphic facial features (such as triangular face with high forehead, prominent ears, and small, pointed chin). Additional reported manifestations include microcephaly, short stature, and seizures, among others.

Identifier: ORPHA:85329
Parent terms: is a Multiple congenital anomalies/dysmorphic syndrome-intellectual disability; is a Genetic multiple congenital anomalies/dysmorphic syndrome-intellectual disability

Associated genes (1):
- AP1S2 (adaptor related protein complex 1 subunit sigma 2): disease-causing germline mutation(s), PMID:17186471 PMID:12599187
